Gene set: GOMF_LARGE_RIBOSOMAL_SUBUNIT_RRNA_BINDING
Species: Homo sapiens
Database: MSigDB 2026.2.Hs, GO molecular function
Description: large ribosomal subunit rRNA binding
Exact source: GO:0070180

Members (12):
- BOP1 (BOP1 ribosomal biogenesis factor)
- DDX55 (DEAD-box helicase 55)
- MRPL11 (mitochondrial ribosomal protein L11)
- MTERF4 (mitochondrial transcription termination factor 4)
- MTG2 (mitochondrial ribosome associated GTPase 2)
- NSUN4 (NOP2/Sun RNA methyltransferase 4)
- PES1 (pescadillo ribosomal biogenesis factor 1)
- RPL12 (ribosomal protein L12)
- RPL23 (ribosomal protein L23)
- RPLP0 (ribosomal protein lateral stalk subunit P0)
- RPLP0P6 (ribosomal protein lateral stalk subunit P0 pseudogene 6)
- RPUSD4 (RNA pseudouridine synthase D4)
